# Generalized ichthyosis

Organism: Homo sapiens
Source: Human Phenotype Ontology gene annotations

Genes with this phenotype in their diseases (6):
- PNPLA1 (patatin like domain 1, omega-hydroxyceramide transacylase): autosomal recessive congenital ichthyosis 10 (OMIM:615024, 6/6)
- SLC27A4 (solute carrier family 27 member 4): ichthyosis prematurity syndrome (OMIM:608649, 23/23)
- ALDH3A2 (aldehyde dehydrogenase 3 family member A2): Sjögren-Larsson syndrome (ORPHA:816, very frequent)
- PHGDH (phosphoglycerate dehydrogenase): 3-phosphoglycerate dehydrogenase deficiency, infantile/juvenile form (ORPHA:79351, occasional)
- NIPAL4 (NIPA like domain containing 4): autosomal recessive congenital ichthyosis 6 (OMIM:612281, 27/27)
- LORICRIN (loricrin cornified envelope precursor protein): Keratoderma hereditarium mutilans with ichthyosis (ORPHA:79395, very frequent)

Identifier: HP:0007503
Synonyms: Generalised ichthyosis
Parent terms: is a Ichthyosis
